Organism: Homo sapiens
Source: Gene Ontology annotations
Aspect: molecular function
Evidence codes: IBA biological aspect of ancestor

Genes annotated directly (2):
- SAT1: enables, IBA
- SATL1: enables, IBA

GO term: spermidine binding
Binding to spermidine, N-(3-aminopropyl)-1,4-diaminobutane.
Identifier: GO:0019809
Parent terms: is a polyamine binding; is a cation binding
